GO term: mRNA 3'-end processing
Species: Candida dubliniensis CD36
Database: Gene Ontology annotations
Description: Any process involved in forming the mature 3' end of an mRNA molecule.
Identifier: GO:0031124
Synonyms: mRNA 3' end processing
Parent terms: is a mRNA processing; is a RNA 3'-end processing
Child terms with annotated genes: co-transcriptional mRNA 3'-end processing, cleavage and polyadenylation pathway (4)
Aspect: biological process
Evidence codes: IEA electronic annotation

Genes annotated directly (2):
- CD36_16930 (cleavage polyadenylation factor subunit): acts upstream of or within, IEA
- CD36_10400 (cleavage polyadenylation factor subunit): acts upstream of or within, IEA

Further genes annotated to more specific terms (2):
- CD36_51490 (Nrd1 complex RNA-binding subunit)
- ESS1 (peptidylprolyl isomerase)
